Organism: Homo sapiens
Source: Harmonizome dataset Sanger Dependency Map Cancer Cell Line Proteomics
Set type: cell line
Association: gene-cell line associations by differential expression of genes across cell lines
Measurement: protein expression by mass spectrometry

Higher abundance (99):
SLN, GCDH, HAUS1, FAM193B, LOC102724978, NDUFA5, ASF1A, PDSS2, LOC105374084, APOO, ACTR1B, TIMM9, CENPV, ECHDC2, MECP2, PDK3, GATC, DBT, HINT2, PPT1, SIRT5, COQ9, WARS2, THBD, GPT2,
NPTX1, NFIA, HP1BP3, PURB, NDUFS8, CBX5, C5orf24, SAFB2, HNRNPDL, TPD52, HINT3, PPIE, AUH, HMGB3, BCKDHA, PCSK1, HPSE, SAFB, TRIT1, COQ7, COX5B, ZBTB18, ACIN1, COX7C, MESTP4,
HMGN1, NUBPL, OR52N2, HNRNPA2B1, HNRNPR, TRMT5, HNRNPM, CPT2, DLAT, NNT, SNIP1, SMARCE1, NDFIP1, HADH, CENPC, TMEM59, ZNF326, ATPAF1, PDHX, OXCT1, SMARCC1, FAM174A, LMNB1, UQCC2, CRACR2B,
ZBTB48, TIMM10, BLTP2, LOC101060177, PABPN1, MTFR1L, NDUFS3, POGLUT1, RAD21, CDYL, ZMPSTE24, NDUFAF3, LZTS3, MACF1, DHX30, NECAB2, HAX1, IFT140, COX7A2, DIABLO, ARL15, AKR1A1, BPHL, CHTOP

Lower abundance (99):
ACTN1, SULT1A1, SLC4A2, ZNF671, SYNPO2, C11orf98, DDX24, NAV1, RPL6, RPL27, DECR1, NPC1, YKT6, CEL, COG7, RPL15, RPL18A, MAST4, PTAR1, PLEKHO1, P4HA2, NUDT16L1, CLMP, NID2, GGA3,
RPL7A, IGF2BP2, PLEKHG4B, TELO2, C12orf43, SHC1, SEC11A, MPDU1, LPCAT4, HELLS, LLPH, TFAP2D, RBM34, BAG4, HSDL1, RPL13A, TPST1, NPM3, BRAP, RPL4, PTRH2, RPL7L1, POLG, COMMD8, CYFIP2,
ACOT9, HLA-DRB1, HIP1, EDC3, S100A11, DDX21, PPP1CA, ADGB, CDK12, UACA, MRTO4, SETD3, FBXO11, PSMG1, CDCA3, QSOX1, SERPINA10, RPL27A, RPL10A, UBA5, RPUSD2, EPB41L2, PXMP2, CARM1, PSMB10,
ENTPD1, TMOD1, RPL7, PPP4R1, RAB25, GALNT5, OSBPL5, GNL3, PTP4A1, EIF3E, SLC39A10, ANXA2, SEC31B, TK1, DYNC2H1, ZYX, RPAP2, ISG20L2, GCC1, CCNYL1, ANXA5, DCAF13, C2CD2, AMOTL1

Set: NCI-H2029
cell line derived from Small Cell Lung Carcinoma Metastasis (Cell Model Passports, SIDM00735)
Link: https://cellmodelpassports.sanger.ac.uk/passports/SIDM00735
